ELF4 (E74 like ETS transcription factor 4)
Homo sapiens, TFLink, small-scale evidence

Targets (5):
- TP53 (tumor protein p53): chromatin immunoprecipitation assay, inferred by curator [GTRD, TRRUST]; PMID 20805247, 29087512, 27924024
- CXCL8 (C-X-C motif chemokine ligand 8): inferred by curator [TRRUST]; PMID 12438253, 14625302, 29087512
- MMP9 (matrix metallopeptidase 9): inferred by curator [TRRUST]; PMID 12438253, 29087512
- HBD (hemoglobin subunit delta): inferred by curator [TRRUST]; PMID 29087512, 15286431
- MDM2 (MDM2 proto-oncogene): inferred by curator [TRRUST]; PMID 23393136, 29087512
